Gene set: Yaba monkey tumor virus 20L
Species: Homo sapiens
Database: Enrichr library Virus-Host PPI P-HIPSTer 2020
Set type: human proteins that interact, or are predicted to interact, with a virus or viral protein
Resource: http://phipster.org/

Genes (12):
APP BRCA1 EP300 FTHL17 GRB2 QKI RRM2 RRM2B SRC STAT1 STAT3 YWHAQ
